Set: specification of segmental identity, labial segment (GO:0007381)
Species: Drosophila melanogaster
Database: FlyEnrichr library GO Biological Process GeneRIF Predicted zscore
Set type: genes predicted for the term from their co-expression with genes already linked to it

Genes (92):
alpha-Cat aph-1 arm ash2 Atac2 atms B52 borr botv Brd Bub3 Catsup Cbp80 Cdk8 Ced-12 Cep135 ci csul CtBP dan danr Dcp-1 Dlish Doc1 Doc2
Doc3 Dref Drice Ent2 Eogt eve exd Fpps gammaTub23C gbb Gen glo Grip75 gro gsb HDAC1 Hel25E HnRNP-K hpo Hus1-like Inx3 Kap-alpha3 Kdm4A Keap1 kuk
Lac lolal lwr M1BP MED24 mof MRG15 msl-2 mtTFB2 net NetA neur nkd O-fut1 odd Panx pbl pnut pod1 Prp19 Psn ptc Ras85D Ref1 robo2
sala Septin5 smo Snr1 spo su(f) Su(fu) Su(var)205 Su(var)3-9 TBPH tgo thoc5 tin Traf4 trn Utx wls
